microRNA set: renal vesicle morphogenesis (GO:0072077)
Species: Homo sapiens
Database: miEAA, GO Annotations indirect mature

microRNAs (4):
hsa-miR-141-3p, hsa-miR-200a-3p, hsa-miR-302c-5p, hsa-miR-552-5p
